Therapeutic Target Database, patented-recorded target

Drugs by highest clinical status
Patented: US9598431, 5 (inhibitor); US9598431, 2 (inhibitor); US9598431, 1 (inhibitor)
Investigative: all-trans-4-oxo-retinoic acid (antagonist)

Function: Nuclear receptor that binds DNA as a monomer to ROR response elements (RORE) containing a single core motif half-site 5'-AGGTCA-3' preceded by a short A-T-rich sequence. Considered to have intrinsic transcriptional activity, have some natural ligands such as all-trans retinoic acid (ATRA) and other retinoids which act as inverse agonists repressing the transcriptional activity. Required for normal postnatal development of rod and cone photoreceptor cells. Modulates rod photoreceptors differentiation at least by inducing the transcription factor NRL-mediated pathway. In cone photoreceptor cells, regulates transcription of OPN1SW. Involved in the regulation of the period length and stability of the circadian rhythm. May control cytoarchitectural patterning of neocortical neurons during development. May act in a dose-dependent manner to regulate barrel formation upon innervation of layer IV neurons by thalamocortical axons. May play a role in the suppression of osteoblastic differentiation through the inhibition of RUNX2 transcriptional activity (By similarity).
Synonyms: Retinoid-related orphan receptor-beta; RZRB; Nuclear receptor subfamily 1 group F member 2; Nuclear receptor RZR-beta; Nuclear receptor ROR-beta; NR1F2
Gene: RORB
Target: RAR-related orphan receptor-beta (RORB)
